Organism: Homo sapiens
Source: Rat Genome Database Pathway Ontology annotations
Evidence codes: TAS traceable author statement

Genes annotated directly (7):
- GFPT1 (glutamine--fructose-6-phosphate transaminase 1): TAS PMID:15466941
- OGT (O-linked N-acetylglucosamine (GlcNAc) transferase): TAS PMID:15466941; TAS PMID:18445751
- GNPNAT1 (glucosamine-phosphate N-acetyltransferase 1): TAS PMID:15466941
- OGA (O-GlcNAcase): TAS PMID:18445751
- PGM3 (phosphoglucomutase 3): TAS PMID:15466941
- GPI (glucose-6-phosphate isomerase): TAS PMID:15466941
- UAP1 (UDP-N-acetylglucosamine pyrophosphorylase 1): TAS PMID:15466941

Pathway: hexosamine biosynthetic pathway
The formation of nucleotide hexosamines, primarily UDP-N-acetylglucosamine, constitutes the final step in the hexosamine biosynthetic pathway which provides substrates for the O-linked glycosylation of proteins. Glycoproteins that are either secreted from the cell or inserted into the plasma membrane undergo N-linked glycosylation. The O-linked glycosylation of nuclear and/or cytosolic proteins confers a signaling dimension to the hexosamine biosynthetic pathway.
Identifier: PW:0000559
Parent terms: is a glucose conversion pathway; is a hexosamine metabolic pathway
